Organism: Homo sapiens
Source: Probes & Drugs

Targets (6):
- KMT2A (lysine methyltransferase 2A): biochemical pActivity 5.6
- MEN1 (menin 1): biochemical pActivity 5.6
- KDM4E (lysine demethylase 4E): biochemical pActivity 4.9
- RORC (RAR related orphan receptor C): biochemical pActivity 4.45
- GAA (alpha glucosidase): biochemical pActivity 4.5
- LMNA (lamin A/C): biochemical pActivity 6.05

Compound: PD227783
